Organism: Homo sapiens
Source: Harmonizome dataset Pathway Commons Protein-Protein Interactions
Set type: interacting protein
Association: protein-protein associations from low-throughput or high-throughput protein-protein interaction data
Measurement: association by data aggregation

Genes (234):
MRPL37, SLC25A18, RARS2, PUS1, NDUFS3, UQCRC2, ATP5F1A, MRPL17, YME1L1, ALDH2, SLC25A13, NDUFA9, PPIB, PRDX5, RBMS1, DLD, RBFA, MRM1, GLDC, SLC25A4, RPUSD4, NDUFS1, MRPL46, PUSL1, SLC25A12,
GRPEL1, HSPA9, GTPBP10, NIPSNAP1, ALDH18A1, DAP3, IGF2BP2, LONP1, MRPS11, MRPS14, PPIF, TARS2, GRSF1, ECH1, MRPL28, CDV3, PRORP, ATP5MG, ALDH1L2, SLC25A5, MRPL3, MRPS24, ATP5F1C, ATP5F1B, MRPL2,
MRPL47, UBC, ACOT9, CHCHD1, MRPL41, HSD17B10, MRPL58, GADD45GIP1, ATP5PD, PCCB, HK1, MRPL11, DDX28, MRPS26, UQCRC1, MRPL22, MRPS25, ECI1, ERAL1, MOV10, SRPRB, ME2, MRPL54, MRPS31, NDUFS8,
STOML2, MRPL1, MRPS7, MRPL49, APP, MRPS17, MRPL50, SLC25A10, ACAD9, AGK, TOP1, SCP2, AFG3L2, TFB1M, ISCA1, HSPD1, MRPL53, MRPL44, PRDX4, PNPT1, MRPS16, CPT2, SSBP1, DBT, MRPL15,
PGAM5, MTPAP, PARS2, MTIF2, MRPL13, TFAM, MRPS27, NME4, VDAC3, MRPS2, NSUN4, ETFA, FLAD1, SFXN1, MRPL40, MRPL12, POLRMT, OXA1L, MRPL32, AASS, SLIRP, ATAD3A, MRPL24, MTG1, YARS2,
SUPV3L1, MRPS34, TRMT10C, MRPL55, THNSL1, NDUFA2, TMLHE, ACADVL, TWNK, UQCRFS1, MRPS9, TIMM21, TRUB2, PDK3, FASTKD1, MRPL39, MRM3, ABCB7, HDHD5, MRPL9, HNRNPDL, AP2M1, MCAT, MMAB, PHB2,
CLPX, ATAD3B, HARS2, IMMT, SHMT2, MRPS18A, MRPS30, POLDIP2, NDUFV1, DNAJA3, C1QBP, RPUSD3, MRPL21, SLC25A11, PMPCB, MRPL18, NGRN, PTCD3, FASTKD2, MRPL14, MRPL20, VARS2, MRPS22, SARS2, MRPL19,
LRPPRC, COQ8A, PMPCA, RCC1L, LETM1, ERLIN2, NDUFA13, MRPL10, AARS2, MTRES1, NOA1, SARNP, MRPS28, OAT, SLC25A1, MRPS23, COX4I1, MRPL43, HSPA1B, VDAC1, MRPL4, MRPS18B, MMUT, MRPS10, SLC25A3,
MRPL27, MRPS6, MRPS21, FARS2, METTL17, KARS1, ALDH1B1, TUFM, MCCC2, RPS19, MRPS5, HADHA, MALSU1, MRPL48, DHX30, MRPL16, SDHA, PHB1, TEFM, NDUFS2, PYCR2, GLUD1, AIFM1, SLC25A6, MCU,
NDUFA7, MRPS15, MRPS35, SUCLA2, TSFM, PTCD1, NDUFAF3, MRPL51, ATP5PB

Gene list: MRRF
mitochondrial ribosome recycling factor.  (NCBI Entrez Gene Database, 92399)
Link: http://www.ncbi.nlm.nih.gov/gene/92399
